Compound: Candoxatril
Species: Homo sapiens
Database: DSigDB
Evidence: text mining of abstracts

Genes named with it (2):
- ACE (angiotensin I converting enzyme): PMID 23056927, 21040718, 21040718, 22198047, 22198047, 21297495
- AURKB (aurora kinase B): PMID 24560177, 23056927, 20862277, 20862277, 21040718, 22198047
